orofaciodigital syndrome IX
Xenopus tropicalis, Alliance of Genome Resources disease annotations

An orofaciodigital syndrome that is characterized by highly arched palate with bifid tongue, harmartomatous tongue, hypertelorism, telecanthus, strabismus, bifid nasal tip, short stature, bifid halluces, forked metatarsal, polydactyly, mild intellectual deficit and specific retinal abnormalities, and has material basis in autosomal recessive inheritance.

Identifier: DOID:0060382
Synonyms: OFD9; OFDS IX; oral-facial-digital syndrome 9; oral facial digital syndrome, type IX; oral-facial-digital syndrome with retinal abnormalities; orofaciodigital syndrome 9
Parent terms: is a autosomal recessive disease; is a orofaciodigital syndrome; is a Genetic Skin Diseases
Evidence codes: IEA electronic annotation

Associated genes (1):
- tbc1d32 (TBC1 domain family member 32): implicated via orthology, IEA based on TBC1D32 (Hsa)
